Organism: Homo sapiens
Source: GenCC gene-disease validity submissions

Genes (1):
- RIMS2 (regulating synaptic membrane exocytosis 2): moderate (autosomal recessive, Ambry Genetics); strong (autosomal recessive, Labcorp Genetics (formerly Invitae)) PMID:32470375; strong (autosomal recessive, G2P) PMID:32470375; strong (autosomal recessive, PanelApp Australia) PMID:32470375

Disease: cone-rod synaptic disorder syndrome, congenital nonprogressive
Identifier: MONDO:0033543
